Organism: Mus musculus (genes given as human orthologs)
Source: Harmonizome dataset MPO Gene-Phenotype Associations
Set type: phenotype
Association: gene-phenotype associations from phenotyping studies of knockout mice
Measurement: association by various assays depending on phenotype

Genes (1533):
OTOF, FOXS1, PHOX2A, LHFPL2, FKRP, FLNC, HSD17B2, FYN, CNTF, ABCA3, SLC6A2, TNFRSF1B, GPRASP1, TMEM255B, PTPN2, GCDH, SLC6A3, TSN, AHCYL1, SLC19A2, CTNND2, NPC1, PPT2, CACNA1C, PTHLH,
NTF3, PLAT, UNC13A, GTF2IRD1, CCNYL1, GMNN, FOXJ1, BHLHE22, TRDN, ATG4C, MBP, CALB2, PTPRQ, FABP3, MECOM, NFKB1, NR1H2, RETREG3, B4GALNT3, HTR1A, CHRNA4, TERC, CAMK2B, CHP1, TMEM176B,
IL1R1, AGPAT2, ALDH5A1, NEB, SCN3A, SERPINE2, BARHL2, FAM117B, GPR161, TRIP11, NOX3, LDB3, SCX, CARS2, FEV, PKD2L2, NR4A3, PARK7, SLC13A5, COL19A1, CACNG2, NOS2, AGRN, EPHB2, HMGN1,
COL2A1, DAB1, KIF1A, ERBB4, UCP2, NTSR1, CNP, FLNB, CYCS, TOR1A, SSTR2, EPS8, FGF3, BARX2, OPRM1, BACE1, SNIP1, HOXA4, VEGFA, PDE10A, GSE1, ATCAY, MIB2, MCOLN3, SLC26A4,
AADAT, PPP2R5D, RPRD1B, PCCA, ATP5IF1, MRGPRD, MPV17, DNM3OS, OTX2, LBX1, ATP1A2, IMPA1, TRPA1, SLC32A1, ETV4, ATP7A, PHOX2B, SP4, ARL6IP5, GABRG2, NFKBIZ, NRTN, MTA1, GNA11, MMP24,
SLC6A5, NRG1, ATP7B, STAMBP, NAPB, HELLS, USP22, PAFAH1B1, B3GALT2, HDAC2, EN1, DNM1L, ILKAP, FGFR3, GABRA1, ARHGEF4, CAPN5, CTSF, NEURL1, POU4F1, CCL3L3, GAN, SUN1, DRC5, RAI1,
EPG5, IGF2BP1, GFUS, CACNA1B, KANSL1, BABAM2, HELT, MMUT, DYNC1I2, DECR1, CHD2, SLC1A7, TYROBP, PITPNA, ACP2, NPHP3, PSEN1, COPS4, CCDC120, CD86, GRM2, FAM20C, KDM5A, PTGES3, GBA1,
PREP, GALR2, MPZ, AIRE, ALPL, OSTM1, KDM8, CBL, MC3R, YIPF1, OTUD7B, EPB41L3, DYNC1H1, AQP2, ETHE1, ADIPOR1, ACHE, CLK1, HOXD10, ADAM11, CLPP, MAPT, ISL1, MN1, KRT16,
PACS2, UCN2, SLC17A6, NFE2L2, CDH23, NEUROD2, KLHL1, IKBKG, RYR1, SPARC, SMN1, MAOB, FTO, TMEM68, GIGYF2, SENP1, KCNK3, HPRT1, OCA2, SNCA, BBS1, VGF, LAMA2, NEU1, BSX,
OTOG, ITSN1, MTMR2, ATP2B4, ABCD1, CLDN19, HSD17B4, TNIK, GAL3ST1, SCARB2, SGCE, STIM2, PTGER1, PLCB1, IREB2, ASCC3, TMUB1, RNF103, CADPS2, STX11, GSTM5, IDS, KCNH5, GRM1, MCM2,
BAZ1B, GRM7, OAT, KCNJ11, VIPR1, GRIK5, P2RX7, KEL, LOC102723475, HTR7, NCF1, HOXB2, MAD2L2, MYBPC3, OTX1, TSHZ3, COL4A3, CHRNG, GABRB3, KIF13A, SLC12A7, RASD2, MYH1, PPT1, GRIN3B,
FCGR2B, DYSF, TTLL1, AHI1, NID1, ACTA1, ZIC2, PMP22, ELOVL6, PROX1, ABCB1, DOCK3, KIFAP3, XBP1, APAF1, USP14, NOS1, HDAC4, INS, CDKL5, PEX5L, PDE11A, CLIP2, ILF3, MINDY1,
KCNH1, DES, SOX10, ALDH2, ELMO1, FEZ1, HMOX1, LOC102724788, TAL2, GLRB, CDH8, GAS1, GNAL, ADORA2A, HTR1B, ITGB1, SRSF4, KCTD10, SNAI2, FGD4, SURF1, ELK4, DKK3, IFNG, FHL1,
SELE, NGFR, SCN8A, RND3, USH1G, CABLES1, MTARC2, HTR2C, GPR83, SLC35C1, NOTCH3, SOX2, SLC19A3, KY, SYT4, NREP, NHERF1, CLN6, LMF1, PJVK, CHD7, COX4I1, DBP, SIRT4, NTRK2,
CLDN9, ALS2, TENM4, OPN4, AFM, TBC1D2B, DNM1, MAGEL2, GNAO1, CASR, STAM, NKX6-2, MYO7A, ZNF175, SLC12A2, DGAT1, CERK, ATP8A1, BLOC1S6, TIMM23, CHRNB3, CHRNA9, BSN, ACTL6B, GABRA5,
SHH, MYO15A, XIRP2, AP4B1, GOLM1, KCND2, SLC1A1, WDR37, PLOD1, ZEB1, VIPR2, MAPK10, FOXP2, VPS13A, CACNA1D, PIP5K1C, RELN, CYP11A1, KIAA1549, CACNA1G, TCF7L2, SLC6A1, TNS1, XIAP, TGM1,
SATB1, NOXO1, F3, CYBA, SUZ12, ADGRG1, SLC23A1, SPART, KCNJ15, PLXNA2, USP18, ASIP, AKT1, NPBWR1, TOP2B, SLC38A10, ITPKB, MAT2A, JAG1, PROKR1, SH3GL2, BBS4, TLR2, CHRNE, PGAP3,
STX1A, AAAS, DNAJC5, CLN3, FOXE3, CALB1, TLX3, CFL2, VDR, COMMD3-BMI1, CHRNA3, SELENOM, SHC1, TSHR, NGF, ATF7, ABCA5, PHYKPL, PFDN5, MYCBP2, ZDHHC17, IGHMBP2, DLG2, BAG3, SH3KBP1,
PPARGC1A, BICC1, LACTB2, PRKAR2B, TBX1, CYB561, MKKS, DVL1, SMPDL3B, CD200, CACNA1E, SCN10A, PDSS2, POU3F1, ERRFI1, TUBB2B, SFRP2, RB1, LMNA, MAFB, OLIG2, MCF2L, MITF, BLOC1S4, TGFB1,
BCKDK, SLC27A4, KMT2A, MYO10, OPA1, SEMA3A, RPL27A, PRDM8, SH3TC2, FIG4, PTPRG, AP3B1, LRRTM1, NPAS4, IGDCC3, ADGRL3, ATN1, ANK1, THRB, PSTPIP2, TNC, CTF1, SPRED1, HOXB8, ARSA,
FBXO45, EBF2, NTRK3, NXPH3, UNC79, ADGRV1, NBEA, COL5A2, SLC7A8, PTRH2, FAAH, STX1B, NLGN3, ARX, PRSS50, GNAS, CCKAR, PREX2, APC, SLC17A7, CDKN2A, PEDS1, NTSR2, UBE4B, RHBDF1,
BARHL1, MIR128-2, KLF9, PBX1, ATM, PTPRR, HTRA2, SLC25A12, ACAN, PCSK2, ASS1, TNNI3, LMO4, HSPD1, SERPINA6, WNT3A, PSIP1, CCDC7, PROKR2, CNTNAP1, SEPTIN8, USP2, HMX2, RYK, ATL1,
MCPH1, NIPBL, DMBX1, LTBP3, NRDC, GABRR1, MAOA, EDARADD, ESR1, ESRRG, ERBIN, CKMT1A, MIR205, S1PR2, FXR1, STAU1, TCAP, PI4K2A, KAT2A, HRH2, BLOC1S5, DTNA, NDN, PRIMPOL, POMK,
NLK, SHANK1, BASP1, PANK2, CYS1, NELL1, FGF9, TRIB3, HEXA, DAO, GHSR, AGA, NPY1R, ZFHX3, EHMT1, ABCG1, SCN4A, COL12A1, SIRT1, GRIA1, SEZ6L, SLC7A7, UNC5C, DRD1, GRIA3,
JPH3, SEMA5B, DNASE1L2, GUSB, EYA3, ANK3, CNTNAP4, TRIB2, DMTF1, FGF10, COX6A1, CRHR2, NES, CEP41, DDC, CCN3, RHOBTB3, MYH10, ABCA2, MCHR1, DLX2, OXTR, ZIC5, RTN4R, NPY,
FBXL3, FKBP8, ATP2A2, KLC2, APBA1, MYOG, OPA3, GLRA1, TRAK1, PRNP, GRID2IP, ADAMTS4, CIT, MRPS35, CAVIN1, PTPRZ1, ASPA, GRID2, KIAA1549L, UCHL1, SBF2, PTPRF, COL1A1, TRMT1L, SNAP25,
GARS1, UCP1, DPYSL5, CEP19, ELMOD1, HMX3, ADCY5, FOXI1, WFS1, IGF2R, SRGAP3, DLG4, UBE3A, KLHDC2, LRRC7, ERCC2, CNTN6, GPRC5B, GNG2, SLC30A5, TRIM54, FBXO47, VCP, CNR1, TRIM32,
SCO2, TFAP2B, SCD, CDO1, WWTR1, VIM, CIB2, TMEM79, ILK, NMNAT2, NTAN1, FGFR1, ERBB3, ATXN1L, ELOVL4, MCU, GAMT, GRPR, NFIX, BAHCC1, MYSM1, CCR5, MBNL3, LYST, MTA3,
LRP6, GRIN2A, NDUFS4, LCLAT1, COL10A1, FGFRL1, ENAH, PRPSAP2, RBP4, ASTN1, SLC2A3, PLA2G6, CERS1, GRK5, GRHL3, CHRNA7, PTPRD, SLC25A38, GJA1, NTRK1, PPARGC1B, THRA, FEZF1, GRIA2, CELF4,
RORB, SCYL1, KL, AP3B2, ID2, RNF7, CELSR1, MYCN, NOVA1, PURA, NF2, DEGS1, CNTNAP2, MMP14, OGG1, DCC, MC4R, AHR, KLC1, SOD2, MYMK, GABRA3, MBOAT7, KCNJ6, ATP1A3,
UBR1, POMGNT1, PEX7, SELENOP, MAGED1, SMS, SS18L1, XYLB, PAH, EPHA3, SLC45A2, B4GALT2, ADH7, EPB41L5, RLN3, GMFB, TWIST1, SPNS2, LRP5, SLC4A2, SEPTIN5, BBS2, GPR37, DYNC1LI1, H3-3A,
AKAP12, ARAF, CBX5, LPIN1, ATP2B2, ANKH, NFIA, UCN, ILDR1, CNTN1, ELFN1, SMPD1, IL2RB, LGI1, SIL1, ADRA2C, FRZB, KRT76, FOS, VAX2, SGSH, FBN2, SLC1A3, MUSK, APC2,
MTM1, CD44, SLC25A21, ADCYAP1R1, CAMK4, NPR2, KIF14, GM2A, PHYH, CTNNB1, GPR37L1, CPEB3, MET, RGN, HSPA4, BRAF, IFT20, CERS6, WASF1, TNFAIP1, NCOA3, FSHR, ANKS1B, CBLN1, SPTBN4,
MAPK3, ITGA2, KLF14, CD55, PRKN, METTL24, MAF, CYBB, DSCAM, GSTA3, LPAR5, SLC12A5, HSD11B2, ITGB5, ALDH3A2, NMNAT1, TRAM2, LEP, CREB1, CREM, CP, PSAP, ADGRL2, CLCN7, MSI1,
GABPB1, RBFOX3, FAS, ARHGAP10, POMC, USH1C, ATXN2, FABP7, SPG7, CHRD, NSUN2, SLC20A2, SPAST, CYP7A1, TP63, DARS2, NEUROD4, NKX6-1, CPE, FAF1, CTSA, GRN, DNER, LNPEP, EIF2AK3,
GALC, HRH1, CREB3L1, PPM1F, TPH2, CLIC5, MC2R, IL10, CDKN2C, ID4, CASP12, IFIT2, MAG, SNRPN, CHSY1, SHANK3, LIF, ADCYAP1, FBN1, NFASC, MAPKBP1, SETMAR, MEOX2, SOBP, DNASE1L1,
PDLIM5, COL4A1, DRD2, E2F5, NAPA, TUBA1A, DCX, HOXB1, CLRN1, SALL3, NKX2-1, AEBP2, HSPG2, LMX1A, SMOC1, PLIN2, PLCL1, KCNA2, NPY6RP, VAC14, MAPK6, CAMK2A, SLC17A8, ATG4B, COL13A1,
PEX13, KCNIP3, SEZ6, KCNAB2, MAP3K1, MRO, CAPRIN1, HFE, GCNT2, RSBN1, ATOX1, ELK3, RELB, DRG2, ATP8A2, CACNA1A, NTNG2, EYA1, GABBR2, SCNN1G, EPM2A, SYNGAP1, ANK2, TRIM2, DMD,
HOXC8, L1CAM, CLCN1, CHN1, SOCS7, ATP13A2, PRDX6, LRIG3, CISD2, TP53, PFDN1, CCND1, IFITM1, ITPA, EMX2, LIPI, CLCN3, CCR10, SGCG, HTR6, ENTPD1, LSAMP, PRF1, NUP88, CRYAB,
GLI2, SLC34A1, PDGFRA, HEXB, CANX, RAC3, PPARG, MARCHF9, BRPF1, ZNF24, ARID4A, IDUA, GRM8, FZD4, CDK4, NHLH2, TMC8, RGS7, PER2, TPP1, STK36, PIKFYVE, SLITRK1, NKX1-1, CELSR3,
SNPH, GRK6, SLC8A3, MCOLN1, PLCB4, ITPRID2, QKI, PAX1, HCRT, HIPK2, ABL2, SLC2A1, SUMF1, PCSK1N, EFNB2, AXIN1, TMC1, STOML3, INPPL1, PHEX, ACVR1, TTLL4, ETV1, HDGF, CLSTN1,
GABRB2, MAP1B, APOE, DAG1, THBS2, JAM3, CACNB4, EGR3, PLP1, OTOP3, TH, FOXA2, NCOR2, ARHGDIA, WHRN, VNN1, CLN8, DBNL, MARK4, CER1, ZIC4, RDX, MYH6, CD274, POU4F3,
SHANK2, STAC3, CHRNA1, ACTB, MRTFA, LRIG2, ENPP1, MYO5A, VAMP1, ACOT13, EPCAM, HOXC10, CA8, SKOR2, DISC1, SLC9A1, TAAR1, LRTOMT, RCAN2, NPR3, WTAP, STON2, SLITRK6, TCF15, FMR1,
BDNF, RAF1, CEND1, RPE65, NINJ1, CHST3, PRSS12, CACNA1S, RAB27A, PITX3, TBCE, HTT, DOK7, MYBL1, EFNB3, HMGB1, SLC17A5, STARD10, CYP19A1, SIGMAR1, ARCN1, ATXN1, TNF, PTS, CSMD1,
CLU, APOD, OPRK1, RUNX3, KANTR, SLC6A8, CLDN11, ZC3HC1, DRD3, CDKAL1, CD81, AFG3L2, ATXN3, TACC3, OPHN1, HIF1AN, NCOA1, NEGR1, LATS2, HIP1, SALL4, LAMC1, ZDHHC13, BSPRY, BLOC1S1,
CDK5, ITGA8, CTNS, GATM, GLB1, ARSB, PLIN5, USP46, SERPINI1, NF1, SUCO, NMU, CX3CR1, TLR4, GPHN, CTSD, FKBP9, SLC7A10, PTPN4, PDE1B, ERCC6, ATP1B2, TCF7, BTD, MYH4,
HCN2, NT5E, CACNA2D3, ADIPOR2, TWIST2, GPR21, LAMB2, GFI1, SLC12A6, CLOCK, VLDLR, LAMA4, LYZ, KCNV1, NIPSNAP1, PGD, OXT, A2M, HAX1, NTN1, RYR3, APRT, CCL13, FOXG1, FEZF2,
ESR2, VWA1, DLG5, TFAP2A, DDIT3, LIMK1, SLC6A9, MAP6, TBX10, CCR9, POU2F2, MAPK8IP2, BTBD9, AIFM1, UGT8, ADAM18, TARDBP, MIR96, MGAT2, AP4E1, OTC, INPP4A, SMAP1, GJC2, GAA,
CSTB, CCKBR, GIT1, NHLRC1, FOXO6, ATF2, TLR3, BCAT2, PPP1R3B, NFKB2, POLB, CYB5R2, ORC4, CTH, PINK1, KCNN2, LHFPL5, CPLX1, CLP1, ASIC3, SCNN1A, KIF1B, TRPV4, ZMPSTE24, ARVCF,
LGI4, SLC18A2, ABCD4, AKAP5, FZR1, ESPN, DHCR7, SPTBN2, CPAP, ATXN7, VAPB, EIF4EBP2, NTF4, CLCN6, PCK1, RALBP1, ARRDC3, LOXHD1, CFTR, ESRP1, LOX, FECH, SYTL1, OPRD1, DCR,
LRSAM1, LEPR, MSRA, HMBS, AGT, ATOH1, PEX2, STRBP, FGF14, USP42, ADGRG6, CASK, KCNB2, TCIRG1, ATP1A1, MAFG, GRIA4, SMAD3, EIF2B5, NR1D2, PRX, ADRA1D, VANGL2, TRIM72, DST,
LARGE1, PRG4, ELAVL4, RAD18, SPR, NR4A2, MADD, GPR50, GABBR1, KAT6A, SELENON, SLC6A4, SRR, SSTR1, CACNB1, GRXCR1, SLC41A3, GNAQ, TGIF1, NAGLU, CLSTN3, ASXL2, COQ9, SYNJ1, DLG3,
PDYN, RPL24, DCTN1, SLC5A7, TMOD2, ABHD12, HOXB13, ROBO3, ADAM22, SLC30A4, SRRM4, LRRC4, LTN1, AR, EMD, KLF7, GAD1, POU3F4, FLOT2, SACK1G, DPCD, SPNS1, TRPC3, DRD5, HYDIN,
HMGN3, INHBB, CPLX2, COX4I2, ABCG5, SV2C, TTL, CHRM4, TP53COR1, WNT1, CDON, CTNNA2, H6PD, HTR2A, PDE6B, LHX6, NLRP6, LIMK2, BMP7, HBP1, CYLD, FGF11, PAX5, TACR1, EHD1,
MGLL, CHAT, TRPM7, ATRN, KCNQ1, SAMD4A, RAD23B, REEP1, RDH10, BMP4, TK1, SIX1, HSP90AA1, CASP3, B9D1, PARL, TIMP3, SCN1A, DBI, BAMBI, TPCN2, CREBBP, POU4F2, ASL, FOXB1,
HRH3, MTMR14, UBE3B, BRCA2, PNPLA6, MID1, TOM1L2, AQP1, FBXO11, PRDM4, F5, ABCD2, DNAH5, LRP4, ADCY1, HERC2, MFSD2A, KCNMA1, GTF2I, EIF4H, NOTO, SIRT2, DLL1, GBX1, LYNX1,
SELP, PTPRA, TTPA, GRM5, NPC2, ASPNAT, SYNE1, NDRG1, AGTR2, SYT7, NRCAM, FA2H, KCNJ16, GDF15, RORA, OXR1, AGTPBP1, TWSG1, NPEPPS, KALRN, BCS1L, FXR2, NPTN, SLC18A3, KCNJ10,
COMP, SFSWAP, GPR33, CCN4, CES1, BBS5, MECP2, STEAP4, TRPV1, ZIC1, IL6, AFF3, MYG1, EEF1A2, AFF1, HNF4G, STUB1, FOXP3, CHRM1, ZNF106, PTGER4, PPP1R1B, GRIN2C, EPHA4, OTOP1,
GRIN2B, KCNA1, EN2, CFL1, ITPR1, CAV1, SPP1, NAV2, TSC1, WNT7A, DLL3, VAT1L, LPAR1, COL1A2, CACNA2D2, CHD6, NEUROD1, NEUROG2, GJB6, AARS1, APP, TMPRSS3, BRCA1, DBT, VPS54,
PRKAB1, TK2, HERC1, NPAS3, TMIE, LDLR, REN, BMAL1, COLQ, ANP32E, CHKB, DUSP1, PROP1, CEBPA, LGALS8, CRTC1, PTPN9, NDFIP2, SYNPO, DLX5, SLC9A6, IL2, PTCH1, GRIN2D, C1QBP,
RPS6KA3, ELF3, SYT2, CTSV, NPY2R, HOXA1, HOXC13, PCDH15, AP3D1, DRD4, SGF29, FIGN, PZP, RGS4, ERCC1, SCN1B, ELAVL3, CC2D1A, LRP2, MYO6, EGR2, ATP6V0A4, FAM151B, NOS3, FGF21,
PDPN, GRIN1, GNG7, KCNJ12, ZNF423, AGRP, CASP6, ADAM23

Gene list: abnormal motor capabilities/coordination/movement
altered ability to coordinate voluntary movement or repetitive, compulsive movements (Mammalian Phenotype Ontology, MP_0002066)
Link: http://www.informatics.jax.org/searches/Phat.cgi?id=MP:0002066
